Organism: Xenopus laevis
Source: Gene Ontology annotations
Aspect: biological process
Evidence codes: IEA electronic annotation

Genes annotated directly (1):
- mccc2.S (methylcrotonyl-CoA carboxylase subunit 2 S homeolog): acts upstream of or within, IEA

GO term: L-leucine catabolic process
The chemical reactions and pathways resulting in the breakdown of L-leucine.
Identifier: GO:0006552
Synonyms: L-leucine breakdown; L-leucine catabolism; L-leucine degradation
Parent terms: is a L-leucine metabolic process; is a branched-chain amino acid catabolic process; is a proteinogenic amino acid catabolic process
